# ribonuclease E activity

Organism: Escherichia coli K-12
Source: Gene Ontology annotations
Aspect: molecular function
Evidence codes: EXP inferred from experiment; IDA direct assay; IEA electronic annotation

Catalysis of the cleavage of single-stranded RNA that is monophosphorylated at its 5'-end; cleavage occurs predominantly at 5 nucleotides from the 5'-end and in A + U-rich regions, and is blocked by the presence of a 5'-triphosphate group.

Genes annotated directly (1):
- rne (ribonuclease E): enables, IDA PMID:12417756; EXP PMID:15779893; EXP PMID:16237448; IEA

Identifier: GO:0008995
Parent terms: is a RNA endonuclease activity producing 5'-phosphomonoesters, hydrolytic mechanism
